Organism: Homo sapiens
Source: Harmonizome dataset DISEASES Curated Gene-Disease Association Evidence Scores
Set type: disease
Association: gene-disease associations by integrating evidence from manual literature curation
Measurement: association by literature curation

Genes (22):
PROM1 PRPH2 RAB28 ADAM9 KCNV2 RPGRIP1 TTLL5 CNNM4 CRX GUCY2D CFAP418 UNC119 RAX2 RPGR ABCA4 CACNA1F RIMS1 ALMS1 PITPNM3 CDHR1 PCYT1A SEMA4A

Gene list: cone-rod dystrophy
A retinal degeneration that is an inherited progressive disease that causes deterioration of the cone and rod photoreceptor cells and often results in blindness. (Human Disease Ontology, DOID_0050572)
